Organism: Homo sapiens
Source: Harmonizome dataset DisGeNET Gene-Disease Associations
Set type: disease
Association: gene-disease associations curated from genetic association studies
Measurement: genetic association by data aggregation from genome-wide association and other genetic association studies

Genes (79):
- ADIPOQ (adiponectin, C1Q and collagen domain containing)
- ARMC5 (armadillo repeat containing 5)
- KCNK5 (potassium two pore domain channel subfamily K member 5)
- VPREB3 (V-set pre-B cell surrogate light chain 3)
- CRY1 (cryptochrome circadian regulator 1)
- PTH (parathyroid hormone)
- UTS2 (urotensin 2)
- NR3C2 (nuclear receptor subfamily 3 group C member 2)
- FLNB (filamin B)
- GNRH1 (gonadotropin releasing hormone 1)
- GNAS (GNAS complex locus)
- HSD3B1 (hydroxy-delta-5-steroid dehydrogenase, 3 beta- and steroid delta-isomerase 1)
- NPPA (natriuretic peptide A)
- ATF3 (activating transcription factor 3)
- SLC12A3 (solute carrier family 12 member 3)
- GCG (glucagon)
- SLC26A2 (solute carrier family 26 member 2)
- SCARB1 (scavenger receptor class B member 1)
- LGALS3 (galectin 3)
- CYP21A2 (cytochrome P450 family 21 subfamily A member 2)
- KNG1 (kininogen 1)
- CTNNB1 (catenin beta 1)
- CDKN1C (cyclin dependent kinase inhibitor 1C)
- ATP1A1 (ATPase Na+/K+ transporting subunit alpha 1)
- EDN1 (endothelin 1)
- MC2R (melanocortin 2 receptor)
- CASP1 (caspase 1)
- KCNK9 (potassium two pore domain channel subfamily K member 9)
- CYP11B2 (cytochrome P450 family 11 subfamily B member 2)
- CPA1 (carboxypeptidase A1)
- APBB3 (amyloid beta precursor protein binding family B member 3)
- ATP6AP2 (ATPase H+ transporting accessory protein 2)
- ATP2B3 (ATPase plasma membrane Ca2+ transporting 3)
- GNRHR (gonadotropin releasing hormone receptor)
- NR5A1 (nuclear receptor subfamily 5 group A member 1)
- SLC33A1 (solute carrier family 33 member 1)
- CHST3 (carbohydrate sulfotransferase 3)
- PCP4 (Purkinje cell protein 4)
- PRKACA (protein kinase cAMP-activated catalytic subunit alpha)
- SIAH1 (siah E3 ubiquitin protein ligase 1)
- NR0B1 (nuclear receptor subfamily 0 group B member 1)
- CRY2 (cryptochrome circadian regulator 2)
- NHS (NHS actin remodeling regulator)
- CYP4F3 (cytochrome P450 family 4 subfamily F member 3)
- CD44 (CD44 molecule (IN blood group))
- SCNN1B (sodium channel epithelial 1 subunit beta)
- POMC (proopiomelanocortin)
- AGTR1 (angiotensin II receptor type 1)
- PPP1R2C (PPP1R2 family member C)
- SRA1 (steroid receptor RNA activator 1)
- ATM (ATM serine/threonine kinase)
- FAM131A (family with sequence similarity 131 member A)
- KCNK3 (potassium two pore domain channel subfamily K member 3)
- CLCNKB (chloride voltage-gated channel Kb)
- APOA1 (apolipoprotein A1)
- KCNJ5 (potassium inwardly rectifying channel subfamily J member 5)
- MSR1 (macrophage scavenger receptor 1)
- LGALS14 (galectin 14)
- LHCGR (luteinizing hormone/choriogonadotropin receptor)
- ENPEP (glutamyl aminopeptidase)
- SERPINE1 (serpin family E member 1)
- NLRP3 (NLR family pyrin domain containing 3)
- AGTR2 (angiotensin II receptor type 2)
- MTDH (metadherin)
- HSD3B2 (hydroxy-delta-5-steroid dehydrogenase, 3 beta- and steroid delta-isomerase 2)
- RET (ret proto-oncogene)
- AGT (angiotensinogen)
- NGB (neuroglobin)
- CYP17A1 (cytochrome P450 family 17 subfamily A member 1)
- CYP11B1 (cytochrome P450 family 11 subfamily B member 1)
- ADD1 (adducin 1)
- CACNA1D (calcium voltage-gated channel subunit alpha1 D)
- CLCN2 (chloride voltage-gated channel 2)
- PMPCA (peptidase, mitochondrial processing subunit alpha)
- REN (renin)
- PTX3 (pentraxin 3)
- CACNA1H (calcium voltage-gated channel subunit alpha1 H)
- MT3 (metallothionein 3)
- KRAS (KRas proto-oncogene, GTPase)

Set: Conn Syndrome
Link: https://www.disgenet.org/browser/0/1/0/C1384514
